Organism: Homo sapiens
Source: MSigDB 2026.2.Hs, GO biological process

Members (57):
PROX1, DCT, NES, GATA2, NOTCH1, MDK, TOX, GNAI2, LYN, SMARCD3, CX3CL1, LHX2, DRD2, DLL4, VEGFA, CTNNB1, ZNF335, NR2E1, SLC6A4, RASSF10, KDM2B, NF1, FZD9, TGFB1, LRP2,
SIX3, GDPD2, KDM1A, DISC1, SLC16A2, CNTF, PITX3, SPINT1, TRIM71, FZD3, GRM5, SBNO1, CNTFR, WNT5A, WDR62, NAP1L1, SIRT2, PTN, RYK, ID2, PTPRZ1, CX3CR1, TAFA1, APPL2, PDE9A,
FLNA, SHOC2, INSM1, SHCBP1, MIR137, DISP3, LRRK2

Gene set: GOBP_REGULATION_OF_NEURAL_PRECURSOR_CELL_PROLIFERATION
regulation of neural precursor cell proliferation
Exact source: GO:2000177
